# PROSER1 (proline and serine rich 1)

Organism: Homo sapiens
Source: TransmiR v3, ChIP-seq

Level 1: binding at a predicted promoter (209):
hsa-mir-12129, hsa-mir-3145, hsa-mir-4522, hsa-mir-33b, hsa-mir-3180-4, hsa-mir-3619, hsa-mir-12127, hsa-mir-23a, hsa-mir-4660, hsa-mir-101-1, hsa-mir-12136, hsa-mir-1538, hsa-mir-548ak, hsa-mir-5703, hsa-mir-4731, hsa-mir-4520-2, hsa-mir-9903, hsa-mir-5696, hsa-mir-6129, hsa-mir-548v, hsa-mir-132, hsa-mir-6721, hsa-mir-3180-1, hsa-mir-3180-5, hsa-mir-4733,
hsa-mir-12135, hsa-mir-5707, hsa-mir-146b, hsa-mir-107, hsa-mir-3675, hsa-mir-4514, hsa-mir-12121, hsa-mir-4304, hsa-mir-3190, hsa-mir-342, hsa-mir-6511a-2, hsa-mir-6529, hsa-mir-1271, hsa-mir-6737, hsa-mir-4716, hsa-mir-12122, hsa-mir-1184-1, hsa-mir-8082, hsa-mir-375, hsa-mir-466, hsa-mir-3199-1, hsa-mir-4728, hsa-mir-9-2, hsa-mir-5004, hsa-mir-10394,
hsa-mir-3185, hsa-mir-5692c-2, hsa-mir-3919, hsa-mir-338, hsa-mir-26b, hsa-mir-1207, hsa-mir-3650, hsa-mir-12132, hsa-mir-34a, hsa-mir-548f-3, hsa-mir-10397, hsa-mir-1179, hsa-mir-23b, hsa-mir-8075, hsa-mir-4787, hsa-mir-1288, hsa-mir-4754, hsa-mir-12130, hsa-mir-10522, hsa-mir-4712, hsa-mir-3143, hsa-mir-3124, hsa-mir-4763, hsa-mir-3671, hsa-mir-492,
hsa-mir-718, hsa-mir-629, hsa-mir-128-1, hsa-mir-1243, hsa-mir-3940, hsa-mir-9851, hsa-mir-12126, hsa-mir-449a, hsa-mir-6131, hsa-mir-4793, hsa-mir-4486, hsa-mir-378a, hsa-let-7b, hsa-mir-27a, hsa-mir-4784, hsa-mir-10a, hsa-mir-6736, hsa-mir-6073, hsa-mir-27b, hsa-mir-5087, hsa-mir-6880, hsa-mir-3174, hsa-mir-3649, hsa-mir-6081, hsa-mir-661,
hsa-mir-5188, hsa-mir-6773, hsa-mir-1225, hsa-mir-3665, hsa-mir-1470, hsa-mir-10395, hsa-mir-1285-2, hsa-mir-10523, hsa-mir-3197, hsa-mir-21, hsa-mir-449b, hsa-mir-6782, hsa-mir-3928, hsa-mir-6796, hsa-mir-3180-2, hsa-mir-12133, hsa-mir-339, hsa-mir-10398, hsa-mir-6883, hsa-mir-12119, hsa-mir-7-2, hsa-mir-197, hsa-mir-626, hsa-mir-5194, hsa-mir-1206,
hsa-mir-3178, hsa-mir-24-1, hsa-mir-4757, hsa-mir-4665, hsa-mir-129-2, hsa-mir-7112, hsa-mir-6770-2, hsa-mir-1302-5, hsa-mir-6089-1, hsa-mir-1302-3, hsa-mir-5684, hsa-let-7a-3, hsa-mir-3198-2, hsa-mir-219a-1, hsa-mir-4516, hsa-mir-3648-2, hsa-mir-4785, hsa-mir-7845, hsa-mir-1302-10, hsa-mir-6738, hsa-mir-568, hsa-mir-3134, hsa-mir-6077, hsa-mir-4737, hsa-mir-670,
hsa-mir-5787, hsa-mir-4530, hsa-mir-671, hsa-mir-1302-6, hsa-mir-10396a, hsa-mir-6754, hsa-mir-3913-1, hsa-mir-1976, hsa-mir-3194, hsa-mir-1843, hsa-mir-10525, hsa-mir-320b-1, hsa-mir-3692, hsa-mir-639, hsa-mir-5693, hsa-mir-190b, hsa-mir-24-2, hsa-mir-6757, hsa-mir-1205, hsa-mir-6859-2, hsa-mir-3622a, hsa-mir-4734, hsa-mir-212, hsa-mir-12114, hsa-mir-4638,
hsa-mir-3908, hsa-mir-563, hsa-mir-9899, hsa-mir-3661, hsa-mir-449c, hsa-mir-9-1, hsa-mir-1305, hsa-mir-10b, hsa-mir-1284, hsa-mir-10392, hsa-mir-3913-2, hsa-mir-4464, hsa-mir-564, hsa-mir-4672, hsa-mir-1301, hsa-mir-4710, hsa-mir-4674, hsa-mir-3135a, hsa-mir-3678, hsa-mir-3085, hsa-mir-1199, hsa-mir-6842, hsa-mir-4746, hsa-mir-6777, hsa-mir-3188,
hsa-mir-1302-2, hsa-mir-3184, hsa-mir-4322, hsa-mir-11401, hsa-mir-6090, hsa-mir-3180-3, hsa-mir-486-1, hsa-mir-657, hsa-mir-10393

Level 2: binding at a promoter supported by high-throughput data (671):
hsa-let-7a-1, hsa-let-7d, hsa-let-7e, hsa-let-7f-1, hsa-let-7f-2, hsa-let-7g, hsa-let-7i, hsa-mir-101-2, hsa-mir-103a-1, hsa-mir-103a-2, hsa-mir-106b, hsa-mir-1180, hsa-mir-1181, hsa-mir-1182, hsa-mir-1183, hsa-mir-1204, hsa-mir-1224, hsa-mir-1226, hsa-mir-1227, hsa-mir-1229, hsa-mir-1236, hsa-mir-1238, hsa-mir-1244-1, hsa-mir-1248, hsa-mir-1250,
hsa-mir-1253, hsa-mir-1254-1, hsa-mir-1255b-2, hsa-mir-1256, hsa-mir-125a, hsa-mir-1262, hsa-mir-1268b, hsa-mir-1273c, hsa-mir-1273d, hsa-mir-1273h, hsa-mir-1276, hsa-mir-1277, hsa-mir-1278, hsa-mir-1281, hsa-mir-1289-1, hsa-mir-1290, hsa-mir-1291, hsa-mir-1292, hsa-mir-1293, hsa-mir-1294, hsa-mir-1296, hsa-mir-1303, hsa-mir-1304, hsa-mir-1306, hsa-mir-1307,
hsa-mir-130b, hsa-mir-1322, hsa-mir-1343, hsa-mir-138-1, hsa-mir-140, hsa-mir-1469, hsa-mir-148a, hsa-mir-148b, hsa-mir-149, hsa-mir-151a, hsa-mir-153-2, hsa-mir-1537, hsa-mir-1539, hsa-mir-15a, hsa-mir-15b, hsa-mir-16-1, hsa-mir-16-2, hsa-mir-17, hsa-mir-182, hsa-mir-1825, hsa-mir-183, hsa-mir-186, hsa-mir-18a, hsa-mir-1908, hsa-mir-1909,
hsa-mir-191, hsa-mir-1913, hsa-mir-1914, hsa-mir-1915, hsa-mir-193a, hsa-mir-194-1, hsa-mir-196a-1, hsa-mir-196b, hsa-mir-19a, hsa-mir-19b-1, hsa-mir-20a, hsa-mir-210, hsa-mir-2110, hsa-mir-2116, hsa-mir-215, hsa-mir-218-1, hsa-mir-218-2, hsa-mir-22, hsa-mir-2276, hsa-mir-2277, hsa-mir-2278, hsa-mir-2355, hsa-mir-2467, hsa-mir-25, hsa-mir-26a-2,
hsa-mir-28, hsa-mir-2861, hsa-mir-2909, hsa-mir-29b-2, hsa-mir-29c, hsa-mir-301a, hsa-mir-301b, hsa-mir-3064, hsa-mir-30b, hsa-mir-30c-1, hsa-mir-30d, hsa-mir-30e, hsa-mir-3115, hsa-mir-3116-1, hsa-mir-3120, hsa-mir-3121, hsa-mir-3122, hsa-mir-3125, hsa-mir-3127, hsa-mir-3128, hsa-mir-3130-2, hsa-mir-3132, hsa-mir-3133, hsa-mir-3137, hsa-mir-3138,
hsa-mir-3140, hsa-mir-3146, hsa-mir-3150a, hsa-mir-3153, hsa-mir-3155a, hsa-mir-3157, hsa-mir-3158-1, hsa-mir-3160-1, hsa-mir-3161, hsa-mir-3162, hsa-mir-3163, hsa-mir-3164, hsa-mir-3165, hsa-mir-3170, hsa-mir-3173, hsa-mir-3176, hsa-mir-3177, hsa-mir-3179-1, hsa-mir-3179-4, hsa-mir-3181, hsa-mir-3183, hsa-mir-3191, hsa-mir-3192, hsa-mir-3193, hsa-mir-3198-1,
hsa-mir-3199-2, hsa-mir-32, hsa-mir-3202-1, hsa-mir-320a, hsa-mir-320b-2, hsa-mir-324, hsa-mir-33a, hsa-mir-340, hsa-mir-345, hsa-mir-346, hsa-mir-3605, hsa-mir-3607, hsa-mir-3609, hsa-mir-361, hsa-mir-3610, hsa-mir-3611, hsa-mir-3613, hsa-mir-3614, hsa-mir-3615, hsa-mir-3616, hsa-mir-3618, hsa-mir-3620, hsa-mir-3621, hsa-mir-3651, hsa-mir-3652,
hsa-mir-3653, hsa-mir-3654, hsa-mir-3655, hsa-mir-3656, hsa-mir-3657, hsa-mir-3658, hsa-mir-3659, hsa-mir-365b, hsa-mir-3662, hsa-mir-3666, hsa-mir-3677, hsa-mir-3680-1, hsa-mir-3680-2, hsa-mir-3684, hsa-mir-3691, hsa-mir-378d-2, hsa-mir-378g, hsa-mir-378j, hsa-mir-3909, hsa-mir-3912, hsa-mir-3917, hsa-mir-3922, hsa-mir-3926-1, hsa-mir-3935, hsa-mir-3936,
hsa-mir-3939, hsa-mir-3941, hsa-mir-3942, hsa-mir-3944, hsa-mir-3960, hsa-mir-3973, hsa-mir-3978, hsa-mir-423, hsa-mir-424, hsa-mir-425, hsa-mir-4258, hsa-mir-4263, hsa-mir-4285, hsa-mir-4292, hsa-mir-4295, hsa-mir-4296, hsa-mir-4297, hsa-mir-4306, hsa-mir-4308, hsa-mir-4315-1, hsa-mir-4315-2, hsa-mir-4320, hsa-mir-4323, hsa-mir-4326, hsa-mir-4329,
hsa-mir-4422, hsa-mir-4424, hsa-mir-4427, hsa-mir-4428, hsa-mir-4434, hsa-mir-4438, hsa-mir-4440, hsa-mir-4441, hsa-mir-4444-1, hsa-mir-4448, hsa-mir-4449, hsa-mir-4451, hsa-mir-4452, hsa-mir-4453, hsa-mir-4458, hsa-mir-4459, hsa-mir-4467, hsa-mir-4469, hsa-mir-4470, hsa-mir-4473, hsa-mir-4474, hsa-mir-4479, hsa-mir-4480, hsa-mir-4482, hsa-mir-4485,
hsa-mir-4498, hsa-mir-4503, hsa-mir-4504, hsa-mir-450a-1, hsa-mir-450a-2, hsa-mir-450b, hsa-mir-4511, hsa-mir-4512, hsa-mir-4515, hsa-mir-4517, hsa-mir-4519, hsa-mir-4523, hsa-mir-4525, hsa-mir-454, hsa-mir-4633, hsa-mir-4634, hsa-mir-4637, hsa-mir-4639, hsa-mir-4641, hsa-mir-4642, hsa-mir-4644, hsa-mir-4646, hsa-mir-4647, hsa-mir-4648, hsa-mir-4651,
hsa-mir-4653, hsa-mir-4654, hsa-mir-4655, hsa-mir-4657, hsa-mir-4658, hsa-mir-4659a, hsa-mir-4663, hsa-mir-4666a, hsa-mir-4668, hsa-mir-4669, hsa-mir-4673, hsa-mir-4676, hsa-mir-4677, hsa-mir-4680, hsa-mir-4681, hsa-mir-4684, hsa-mir-4685, hsa-mir-4687, hsa-mir-4688, hsa-mir-4690, hsa-mir-4691, hsa-mir-4695, hsa-mir-4700, hsa-mir-4706, hsa-mir-4707,
hsa-mir-4709, hsa-mir-4714, hsa-mir-4720, hsa-mir-4721, hsa-mir-4723, hsa-mir-4724, hsa-mir-4725, hsa-mir-4726, hsa-mir-4727, hsa-mir-4729, hsa-mir-4730, hsa-mir-4738, hsa-mir-4741, hsa-mir-4742, hsa-mir-4743, hsa-mir-4744, hsa-mir-4745, hsa-mir-4747, hsa-mir-4748, hsa-mir-4749, hsa-mir-4750, hsa-mir-4751, hsa-mir-4753, hsa-mir-4755, hsa-mir-4762,
hsa-mir-4764, hsa-mir-4765, hsa-mir-4766, hsa-mir-4769, hsa-mir-4771-2, hsa-mir-4774, hsa-mir-4775, hsa-mir-4777, hsa-mir-4779, hsa-mir-4781, hsa-mir-4782, hsa-mir-4786, hsa-mir-4796, hsa-mir-4797, hsa-mir-4800, hsa-mir-4803, hsa-mir-4804, hsa-mir-484, hsa-mir-491, hsa-mir-4999, hsa-mir-499a, hsa-mir-5000, hsa-mir-5001, hsa-mir-5003, hsa-mir-5006,
hsa-mir-5008, hsa-mir-5009, hsa-mir-5010, hsa-mir-503, hsa-mir-5047, hsa-mir-505, hsa-mir-5088, hsa-mir-5089, hsa-mir-5090, hsa-mir-5091, hsa-mir-5094, hsa-mir-5096, hsa-mir-5187, hsa-mir-5192, hsa-mir-542, hsa-mir-544b, hsa-mir-548a-3, hsa-mir-548aa-2, hsa-mir-548ac, hsa-mir-548al, hsa-mir-548aq, hsa-mir-548ar, hsa-mir-548as, hsa-mir-548at, hsa-mir-548aw,
hsa-mir-548b, hsa-mir-548bb, hsa-mir-548c, hsa-mir-548d-1, hsa-mir-548e, hsa-mir-548h-3, hsa-mir-548j, hsa-mir-548k, hsa-mir-548l, hsa-mir-548n, hsa-mir-548o-2, hsa-mir-548s, hsa-mir-550a-1, hsa-mir-550a-2, hsa-mir-551a, hsa-mir-551b, hsa-mir-554, hsa-mir-555, hsa-mir-556, hsa-mir-5572, hsa-mir-558, hsa-mir-5581, hsa-mir-5582, hsa-mir-5584, hsa-mir-5585,
hsa-mir-5587, hsa-mir-5588, hsa-mir-559, hsa-mir-561, hsa-mir-562, hsa-mir-567, hsa-mir-5687, hsa-mir-5690, hsa-mir-5695, hsa-mir-5697, hsa-mir-5706, hsa-mir-578, hsa-mir-579, hsa-mir-580, hsa-mir-581, hsa-mir-582, hsa-mir-583, hsa-mir-585, hsa-mir-586, hsa-mir-588, hsa-mir-589, hsa-mir-590, hsa-mir-591, hsa-mir-593, hsa-mir-595,
hsa-mir-597, hsa-mir-598, hsa-mir-600, hsa-mir-601, hsa-mir-607, hsa-mir-6070, hsa-mir-6075, hsa-mir-6079, hsa-mir-6084, hsa-mir-609, hsa-mir-611, hsa-mir-612, hsa-mir-6124, hsa-mir-6125, hsa-mir-613, hsa-mir-6132, hsa-mir-6133, hsa-mir-614, hsa-mir-615, hsa-mir-616, hsa-mir-619, hsa-mir-620, hsa-mir-621, hsa-mir-623, hsa-mir-624,
hsa-mir-625, hsa-mir-628, hsa-mir-630, hsa-mir-632, hsa-mir-634, hsa-mir-635, hsa-mir-636, hsa-mir-637, hsa-mir-638, hsa-mir-640, hsa-mir-641, hsa-mir-643, hsa-mir-644a, hsa-mir-647, hsa-mir-648, hsa-mir-6501, hsa-mir-6504, hsa-mir-6505, hsa-mir-6506, hsa-mir-6508, hsa-mir-6509, hsa-mir-6511a-1, hsa-mir-6511b-1, hsa-mir-6511b-2, hsa-mir-6512,
hsa-mir-6514, hsa-mir-6515, hsa-mir-6516, hsa-mir-652, hsa-mir-658, hsa-mir-659, hsa-mir-664a, hsa-mir-664b, hsa-mir-6719, hsa-mir-6726, hsa-mir-6727, hsa-mir-6728, hsa-mir-6729, hsa-mir-6730, hsa-mir-6731, hsa-mir-6732, hsa-mir-6733, hsa-mir-6734, hsa-mir-6735, hsa-mir-6739, hsa-mir-6740, hsa-mir-6741, hsa-mir-6742, hsa-mir-6743, hsa-mir-6745,
hsa-mir-6746, hsa-mir-6747, hsa-mir-6748, hsa-mir-6749, hsa-mir-6750, hsa-mir-6751, hsa-mir-6752, hsa-mir-6755, hsa-mir-6758, hsa-mir-6759, hsa-mir-676, hsa-mir-6761, hsa-mir-6762, hsa-mir-6763, hsa-mir-6764, hsa-mir-6766, hsa-mir-6767, hsa-mir-6768, hsa-mir-6769a, hsa-mir-6770-1, hsa-mir-6770-3, hsa-mir-6772, hsa-mir-6774, hsa-mir-6775, hsa-mir-6776,
hsa-mir-6778, hsa-mir-6779, hsa-mir-6780a, hsa-mir-6780b, hsa-mir-6781, hsa-mir-6783, hsa-mir-6785, hsa-mir-6786, hsa-mir-6789, hsa-mir-6790, hsa-mir-6791, hsa-mir-6792, hsa-mir-6793, hsa-mir-6797, hsa-mir-6798, hsa-mir-6799, hsa-mir-6800, hsa-mir-6801, hsa-mir-6802, hsa-mir-6803, hsa-mir-6804, hsa-mir-6805, hsa-mir-6806, hsa-mir-6807, hsa-mir-6808,
hsa-mir-6810, hsa-mir-6812, hsa-mir-6814, hsa-mir-6815, hsa-mir-6816, hsa-mir-6818, hsa-mir-6819, hsa-mir-6821, hsa-mir-6824, hsa-mir-6825, hsa-mir-6827, hsa-mir-6829, hsa-mir-6830, hsa-mir-6831, hsa-mir-6832, hsa-mir-6833, hsa-mir-6834, hsa-mir-6835, hsa-mir-6836, hsa-mir-6837, hsa-mir-6838, hsa-mir-6840, hsa-mir-6841, hsa-mir-6843, hsa-mir-6844,
hsa-mir-6845, hsa-mir-6847, hsa-mir-6848, hsa-mir-6850, hsa-mir-6851, hsa-mir-6852, hsa-mir-6853, hsa-mir-6854, hsa-mir-6855, hsa-mir-6856, hsa-mir-6857, hsa-mir-6858, hsa-mir-6859-1, hsa-mir-6859-3, hsa-mir-6861, hsa-mir-6862-1, hsa-mir-6862-2, hsa-mir-6864, hsa-mir-6865, hsa-mir-6866, hsa-mir-6868, hsa-mir-6869, hsa-mir-6870, hsa-mir-6871, hsa-mir-6873,
hsa-mir-6875, hsa-mir-6876, hsa-mir-6877, hsa-mir-6878, hsa-mir-6879, hsa-mir-6881, hsa-mir-6882, hsa-mir-6884, hsa-mir-6885, hsa-mir-6886, hsa-mir-6888, hsa-mir-6889, hsa-mir-6890, hsa-mir-6891, hsa-mir-6892, hsa-mir-6893, hsa-mir-6894, hsa-mir-6895, hsa-mir-7-1, hsa-mir-7106, hsa-mir-7107, hsa-mir-7108, hsa-mir-7109, hsa-mir-7110, hsa-mir-7111,
hsa-mir-7113, hsa-mir-7114, hsa-mir-7150, hsa-mir-7161, hsa-mir-761, hsa-mir-762, hsa-mir-765, hsa-mir-766, hsa-mir-769, hsa-mir-7703, hsa-mir-7705, hsa-mir-7706, hsa-mir-7851, hsa-mir-7854, hsa-mir-7855, hsa-mir-7856, hsa-mir-7974, hsa-mir-7976, hsa-mir-8055, hsa-mir-8063, hsa-mir-8064, hsa-mir-8072, hsa-mir-8073, hsa-mir-8077, hsa-mir-8085,
hsa-mir-8086, hsa-mir-877, hsa-mir-921, hsa-mir-922, hsa-mir-92a-1, hsa-mir-92b, hsa-mir-93, hsa-mir-933, hsa-mir-937, hsa-mir-940, hsa-mir-941-1, hsa-mir-941-2, hsa-mir-941-3, hsa-mir-941-4, hsa-mir-941-5, hsa-mir-942, hsa-mir-943, hsa-mir-95, hsa-mir-96, hsa-mir-98, hsa-mir-99b
